# Lymphocyte, Bone

Organism: Homo sapiens
Source: CellMarker 2.0
Tissue: Bone
Condition: normal

Marker genes (1):
- SET (SET nuclear proto-oncogene): experiment (PMID 34615861)

Cell Ontology: CL:0000542
Papers: DUBStepR is a scalable correlation-based feature selection method for accurately clustering single-cell data. Nature communications 2021 (PMID 34615861)
